CDK5RAP1
Homo sapiens, miEAA, NPInter mature

microRNAs (2):
- hsa-miR-127-5p
- hsa-miR-6866-3p
